Organism: Gallus gallus
Source: Gene Ontology annotations
Aspect: molecular function
Evidence codes: IEA electronic annotation

Genes annotated directly (1):
- SLU7 (SLU7 homolog, splicing factor): enables, IEA

GO term: second spliceosomal transesterification activity
Catalysis of the second transesterification reaction of spliceosomal mRNA splicing. Ligation of the two exons occurs via a transesterification reaction where the free 3'-hydroxyl group of the 5' exon is the nucleophile attacking the 3' splice site. Non-expressed sequences are now detached from the exons. In cis splicing, the intron is in a lariat structure.
Identifier: GO:0000386
Parent terms: is a catalytic activity, acting on RNA
